Organism: Homo sapiens
Source: ChEA3, ARCHS4 co-expression library
Content: the 300 genes whose expression follows the factor's most closely across public RNA-seq samples

Co-expressed genes (300):
PBX2 GRK2 TMEM259 PPP1R9B TLE5 ATXN7L3 LENG8 BAG6 WDTC1 SNRNP70 SUN2 CIC ANAPC2 PKN1 FBRS STAT6 SH3BP5L MLLT6 ZBTB7B ISY1-RAB43 PPP6R1 MINK1 ARHGEF1 GNB2 SBNO2
EHBP1L1 GNAI2 ZNF865 PRKACA CSNK1G2 PPP1R12C OGFR CSK ARAP1 DCAF15 MOGS UPF1 DNM2 INPPL1 ZMIZ2 EML3 U2AF2 CTDNEP1 SBF1 PRRC2A ARHGEF2 APH1A PPP1R18 RAB35 KLF13
TYK2 TAOK2 NUCB1 PACS1 BTBD2 LRP10 ABHD17A SF1 FMNL1 NADK PRKCSH EFHD2 CLASRP RAB5C MARK2 PITPNM1 LDB1 DNAJC5 HDAC7 PNPLA6 XPO6 INO80E GRINA DENND4B MAPK8IP3
GMIP NEURL4 TFE3 NBEAL2 PHC2 WAS HLA-A GSK3A ERF SH3BP1 REXO1 MED25 CTDSP1 NOP53 ARHGAP45 ZDHHC18 CPSF7 DGKZ USP19 VASP AKT1 ARRB2 SZRD1 ABCA7 SDF4
GIGYF1 LASP1 SEPTIN9 ACIN1 CMTR1 PCNX3 MAP3K11 ARHGDIA ABTB1 RXRA TEPSIN PRR12 ENGASE MBOAT7 KMT2B MYO9B RAPGEF1 FAM193B RARA SIPA1 LRCH4 CLCN7 ZSWIM8 HLA-B MLLT1
NELFB ARHGEF18 LMF2 CHD3 RPS6KA4 ZDHHC8 DNAJB2 SRRM2 GPSM3 PXN PLEKHM2 SCAF1 GNB1 ANXA6 ARHGAP4 KDM5C ARFGAP1 CAMTA2 RGL2 GRK6 XAB2 ADGRE5 RAB43 CORO1A CHPF2
PARP10 SART1 HNRNPUL1 MAP7D1 TAP2 CHMP4B TCIRG1 INTS1 CBX7 KCNAB2 ELF4 MXD4 SKI CRTC2 PBXIP1 KLF16 SKIC2 HDAC10 CAPNS1 ARHGAP30 ZBTB22 ZC3H7B RNF44 DGCR2 PTPN23
MEF2D ZYX CSNK1D ULK1 RAB1B GANAB SMAP2 IQSEC1 ZFAND3 PLCG1 MAP3K3 FBRSL1 UBTF SMG5 TGFB1 CPSF1 STAT5B KHNYN TNK2 AKNA FAM53B CLUH WDR82 ZER1 RING1
TNFRSF14 YPEL3 RAVER1 ARHGAP27 FLII MIB2 MED15 CENPB IRF2BP1 ADD1 NOP9 FLOT2 ATN1 SYMPK WASH2P TBC1D9B PRPF19 ERGIC1 IMPDH1 CANT1 HNRNPL MSN FAM78A HNRNPUL2 SAP25
MAPKAPK2 JADE2 MAP2K2 SPI1 SREBF2 TRIM8 STK11 ATXN2L CTDSP2 LEMD2 ANXA11 PTPA STK40 MBD6 TNFRSF1A TLN1 RASGRP2 WDR81 ADAM8 SUPT6H SLC38A10 PIP5K1C TRIM25 PTK2B SH3GLB2
R3HDM4 SF3A2 CAPN15 CCDC88B MKNK2 REPIN1 SGSM2 GIT1 GAK ZNF512B NFE2L1 RAB5B SHKBP1 TMC6 CARMIL2 DVL1 GLYR1 ICAM3 RIN3 ATG16L2 RNF167 MYO1F PLCB2 UBALD2 KDM2A
TATDN2 TSC22D4 KAT2A TXNIP LFNG ANKRD52 LIMD2 CYTH1 ESRRA PYGO2 VPS51 BCL9L FGD3 MVP RGS14 NDOR1 HLA-C RPL23AP42 ACAP3 MAZ MGAT4B NFAM1 SCYL1 SIRPA SF3A1

Transcription factor: RXRB (retinoid X receptor beta)
